Organism: Rattus norvegicus
Source: Rat Genome Database, Mammalian Phenotype annotations

Genes whose perturbation gives this phenotype (1):
- Esr1 (estrogen receptor 1): PMID:24506075

Further genes annotated to more specific terms (23):
- Adamts16 (ADAM metallopeptidase with thrombospondin type 1 motif, 16)
- Ahr (aryl hydrocarbon receptor)
- Atm (ATM serine/threonine kinase)
- Bckdk (branched chain ketoacid dehydrogenase kinase)
- Brca2 (BRCA2, DNA repair associated)
- Bscl2 (BSCL2 lipid droplet biogenesis associated, seipin)
- Cftr (CF transmembrane conductance regulator)
- Csf1r (colony stimulating factor 1 receptor)
- Cyp2c11 (cytochrome P450, subfamily 2, polypeptide 11)
- Dhh (desert hedgehog signaling molecule)
- Dnd1 (DND microRNA-mediated repression inhibitor 1)
- Edaradd (EDAR associated via death domain)
- Esr2 (estrogen receptor 2)
- Fmr1 (fragile X messenger ribonucleoprotein 1)
- Il15 (interleukin 15)
- Kiss1 (KiSS-1 metastasis-suppressor)
- Mecp2 (methyl CpG binding protein 2)
- Nkx3-1 (NK3 homeobox 1)
- Sbf1 (SET binding factor 1)
- Spata22 (spermatogenesis associated 22)
- Tmem67 (transmembrane protein 67)
- Tp53 (tumor protein p53)
- Wwox (WW domain-containing oxidoreductase)

Phenotype: abnormal reproductive system morphology
structural or developmental anomaly of any of the tissues involved in the reproductive system
Identifier: MP:0002160
Synonyms: abnormal reproductive anatomy morphology; reproductive system: dysmorphology
Parent terms: is a reproductive system phenotype
Child terms with annotated genes: abnormal sex gland morphology (18); abnormal female reproductive system morphology (9); abnormal male reproductive system morphology (18); abnormal gametogenesis (6); abnormal sex determination (15)
